Organism: Homo sapiens
Source: Gene Ontology annotations
Aspect: biological process
Evidence codes: IEA electronic annotation; ISS sequence or structural similarity

Genes annotated directly (1):
- VANGL2 (VANGL planar cell polarity protein 2): involved in, ISS; IEA

GO term: cell migration involved in kidney development
The orderly movement of a cell from one site to another that will contribute to the progression of the kidney over time, from its formation to the mature organ.
Identifier: GO:0035787
Parent terms: is a cell migration; part of kidney development
